histone H3R2 demethylase activity
Xenopus laevis, Gene Ontology annotations

Catalysis of the removal of the methyl group from a modified arginine residue at position 2 of the histone H3 protein. This is a dioxygenase reaction that is dependent on Fe(II) and 2-oxoglutarate.

Identifier: GO:0033746
Synonyms: histone demethylase activity (H3-R2 specific); histone H3-methyl-arginine-2 demethylase activity; histone H3-R2 demethylase activity; histone H3R2me demethylase activity
Parent terms: is a 2-oxoglutarate-dependent dioxygenase activity; is a histone H3 demethylase activity
Aspect: molecular function
Evidence codes: ISS sequence or structural similarity

Genes annotated directly (2):
- jmjd6.L (jumonji domain containing 6 L homeolog): enables, ISS
- jmjd6.S (jumonji domain containing 6 S homeolog): enables, ISS
